Gene list: Variant Creutzfeldt-Jakob disease
Species: Homo sapiens
Database: Enrichr library Rare Diseases AutoRIF Gene Lists
Set type: genes associated with a disease
Resource: https://amp.pharm.mssm.edu/geneshot/

Genes (133):
- ABO (ABO, alpha 1-3-N-acetylgalactosaminyltransferase and alpha 1-3-galactosyltransferase)
- ADAM10 (ADAM metallopeptidase domain 10)
- ADAM22 (ADAM metallopeptidase domain 22)
- ADAR (adenosine deaminase RNA specific)
- ADORA1 (adenosine A1 receptor)
- AIF1 (allograft inflammatory factor 1)
- ALS2 (alsin Rho guanine nucleotide exchange factor ALS2)
- ANG (angiogenin)
- APOE (apolipoprotein E)
- APP (amyloid beta precursor protein)
- ASL (argininosuccinate lyase)
- BACE1 (beta-secretase 1)
- BAD (BCL2 associated agonist of cell death)
- BAX (BCL2 associated X, apoptosis regulator)
- BDNF (brain derived neurotrophic factor)
- C2 (complement C2)
- C3 (complement C3)
- C9orf72 (C9orf72-SMCR8 complex subunit)
- CA1 (carbonic anhydrase 1)
- CA2 (carbonic anhydrase 2)
- CAD (carbamoyl-phosphate synthetase 2, aspartate transcarbamylase, and dihydroorotase)
- CASP3 (caspase 3)
- CAST (calpastatin)
- CBLIF (cobalamin binding intrinsic factor)
- CBS (cystathionine beta-synthase)
- CCR5 (C-C motif chemokine receptor 5)
- CD14 (CD14 molecule)
- CD4 (CD4 molecule)
- CD68 (CD68 molecule)
- CEL (carboxyl ester lipase)
- CFP (complement factor properdin)
- CIC (capicua transcriptional repressor)
- CIT (citron rho-interacting serine/threonine kinase)
- CLU (clusterin)
- CNTNAP2 (contactin associated protein 2)
- COIL (coilin)
- CPNE8 (copine 8)
- CRP (C-reactive protein)
- CSF1R (colony stimulating factor 1 receptor)
- CSK (C-terminal Src kinase)
- CST3 (cystatin C)
- CTSD (cathepsin D)
- CYBB (cytochrome b-245 beta chain)
- DAB1 (DAB adaptor protein 1)
- DCN (decorin)
- ECD (ecdysoneless cell cycle regulator)
- EFS (embryonal Fyn-associated substrate)
- ENO1 (enolase 1)
- ERG (ETS transcription factor ERG)
- F2 (coagulation factor II, thrombin)
- FUS (FUS DNA/RNA binding protein)
- GAN (gigaxonin)
- GDNF (glial cell derived neurotrophic factor)
- GFAP (glial fibrillary acidic protein)
- GLA (galactosidase alpha)
- GPI (glucose-6-phosphate isomerase)
- GRN (granulin precursor)
- GSS (glutathione synthetase)
- HECTD2 (HECT domain E3 ubiquitin protein ligase 2)
- HP (haptoglobin)
- HSPA13 (heat shock protein family A (Hsp70) member 13)
- HSPA8 (heat shock protein family A (Hsp70) member 8)
- IAPP (islet amyloid polypeptide)
- IL10 (interleukin 10)
- INVS (inversin)
- ITCH (itchy E3 ubiquitin protein ligase)
- KIT (KIT proto-oncogene, receptor tyrosine kinase)
- KY (kyphoscoliosis peptidase)
- LGI1 (leucine rich glioma inactivated 1)
- LRRK2 (leucine rich repeat kinase 2)
- MAL (mal, T cell differentiation protein (MAL blood group))
- MAP2 (microtubule associated protein 2)
- MAPT (microtubule associated protein tau)
- MOK (MOK protein kinase)
- MSN (moesin)
- MTMR7 (myotubularin related protein 7)
- NAPB (NSF attachment protein beta)
- NES (nestin)
- NGF (nerve growth factor)
- NODAL (nodal growth differentiation factor)
- NPAS2 (neuronal PAS domain protein 2)
- NSF (N-ethylmaleimide sensitive factor, vesicle fusing ATPase)
- PALM (paralemmin)
- PAM (peptidylglycine alpha-amidating monooxygenase)
- PCNA (proliferating cell nuclear antigen)
- PLCXD3 (phosphatidylinositol specific phospholipase C X domain containing 3)
- PML (PML nuclear body scaffold)
- POLE (DNA polymerase epsilon, catalytic subunit)
- POLI (DNA polymerase iota)
- POMC (proopiomelanocortin)
- POR (cytochrome p450 oxidoreductase)
- PRKN (parkin RBR E3 ubiquitin protein ligase)
- PRND (prion like protein doppel)
- PRNP (prion protein (Kanno blood group))
- PSD (pleckstrin and Sec7 domain containing)
- PSEN1 (presenilin 1)
- PSEN2 (presenilin 2)
- PTER (phosphotriesterase related)
- PTGS2 (prostaglandin-endoperoxide synthase 2)
- RAB3A (RAB3A, member RAS oncogene family)
- RAN (RAN, member RAS oncogene family)
- RARB (retinoic acid receptor beta)
- RASA2 (RAS p21 protein activator 2)
- REG1A (regenerating family member 1 alpha)
- REN (renin)
- RHO (rhodopsin)
- RIDA (reactive intermediate imine deaminase A)
- S100B (S100 calcium binding protein B)
- SARS1 (seryl-tRNA synthetase 1)
- SCN2A (sodium voltage-gated channel alpha subunit 2)
- SNAP25 (synaptosome associated protein 25)
- SNCA (synuclein alpha)
- SOD1 (superoxide dismutase 1)
- SOD2 (superoxide dismutase 2)
- SP1 (Sp1 transcription factor)
- SPRN (shadow of prion protein)
- SRI (sorcin)
- SRM (spermidine synthase)
- STMN2 (stathmin 2)
- TARDBP (TAR DNA binding protein)
- TAT (tyrosine aminotransferase)
- TBP (TATA-box binding protein)
- TF (transferrin)
- TG (thyroglobulin)
- TNF (tumor necrosis factor)
- TPO (thyroid peroxidase)
- TREM2 (triggering receptor expressed on myeloid cells 2)
- TRPM2 (transient receptor potential cation channel subfamily M member 2)
- VCP (valosin containing protein)
- VWF (von Willebrand factor)
- YWHAB (tyrosine 3-monooxygenase/tryptophan 5-monooxygenase activation protein beta)
- YWHAH (tyrosine 3-monooxygenase/tryptophan 5-monooxygenase activation protein eta)
- ZBTB38 (zinc finger and BTB domain containing 38)
